GO term: GTP biosynthetic process
Species: Homo sapiens
Database: Gene Ontology annotations
Description: The chemical reactions and pathways resulting in the formation of GTP, guanosine triphosphate.
Identifier: GO:0006183
Synonyms: GTP anabolism; GTP biosynthesis; GTP formation; GTP synthesis
Parent terms: is a nucleoside triphosphate biosynthetic process; is a purine ribonucleotide biosynthetic process; is a purine ribonucleoside triphosphate biosynthetic process; is a GTP metabolic process
Aspect: biological process
Evidence codes: IBA biological aspect of ancestor; IDA direct assay; IEA electronic annotation; ISS sequence or structural similarity

Genes annotated directly (3):
- IMPDH2 (inosine monophosphate dehydrogenase 2): involved in, IDA PMID:7903306; IBA
- NME2 (NME/NM23 nucleoside diphosphate kinase 2): involved in, IEA; ISS
- IMPDH1 (inosine monophosphate dehydrogenase 1): involved in, IBA

Genes annotated directly: involved in, IEA (7):
- NME1 (NME/NM23 nucleoside diphosphate kinase 1)
- NME3 (NME/NM23 nucleoside diphosphate kinase 3)
- NME4 (NME/NM23 nucleoside diphosphate kinase 4)
- NME5 (NME/NM23 family member 5)
- NME6 (NME/NM23 nucleoside diphosphate kinase 6)
- NME7 (NME/NM23 family member 7)
- NME9 (NME/NM23 family member 9)
